ZNF493 (zinc finger protein 493)
Homo sapiens, TransmiR v3, ChIP-seq

Level 1: binding at a predicted promoter (2):
- hsa-mir-12136
- hsa-mir-8089
